Organism: Candida parapsilosis CDC317
Source: Gene Ontology annotations
Aspect: cellular component
Evidence codes: IEA electronic annotation

Genes annotated directly: located in, IEA (8):
- CDC14 (phosphoprotein phosphatase)
- CDC5 (polo kinase)
- CHL4 (Chl4p)
- CPAR2_206070 (uncharacterized protein)
- CPAR2_207660.1
- MIF2 (Mif2p)
- SMC2 (condensin subunit)
- YCS4 (condensin subunit)

Further genes annotated to more specific terms (7):
ASK1, CPAR2_110120, CPAR2_201100, CPAR2_807580, DUO1, IPL1, SPC34

GO term: kinetochore
A multisubunit complex that is located at the centromeric region of DNA and provides an attachment point for the spindle microtubules.
Identifier: GO:0000776
Synonyms: condensed chromosome kinetochore; condensed nuclear chromosome kinetochore
Parent terms: is a intracellular membraneless organelle; is a supramolecular complex; part of condensed chromosome, centromeric region
Child terms with annotated genes: inner kinetochore (3); outer kinetochore (6)
